AOC3 (Homo sapiens): relations recorded in curated interaction databases

AOC3 interacts with AOC2 (IntAct/BioGRID) [PMID 28514442, 33961781]; ARL13B (IntAct/BioGRID) [PMID 32296183]; ARL6IP6 (IntAct/BioGRID) [PMID 28514442, 33961781]; ATP4A (BioGRID) [PMID 17255364]; CLDN9 (IntAct/BioGRID) [PMID 32296183]; CPLX4 (IntAct/BioGRID) [PMID 32296183]; CREB3L1 (IntAct/BioGRID) [PMID 32296183]; DARS2 (IntAct/BioGRID) [PMID 32296183]; DDRGK1 (BioGRID) [PMID 32807901]; ERF (IntAct/BioGRID) [PMID 28514442, 33961781]; EXTL2 (IntAct/BioGRID) [PMID 28514442, 33961781]; FNDC9 (IntAct/BioGRID) [PMID 32296183]; FUT4 (BioGRID) [PMID 33961781]; HSD17B13 (IntAct/BioGRID) [PMID 32296183]; HTT (IntAct) [PMID 32814053]; LMAN2 (BioGRID) [PMID 33961781]; LMNA (BioGRID) [PMID 24623722]; MANEA (IntAct/BioGRID) [PMID 28514442, 33961781]; MYBPC2 (IntAct/BioGRID) [PMID 23414517]; PRRG4 (IntAct/BioGRID) [PMID 21988832]; SGTA (IntAct/BioGRID) [PMID 32296183]; SLC9A1 (IntAct/BioGRID) [PMID 28514442, 33961781]; STX1A (IntAct/BioGRID) [PMID 32296183]; TAF6L (BioGRID) [PMID 33961781]; TEX101 (IntAct/BioGRID) [PMID 30097533].
AOC3 interacts with VAV1 (HPRD) [PMID 1375396].